GO term: behavioral response to cocaine
Species: Bos taurus
Database: Gene Ontology annotations
Description: Any process that results in a change in the behavior of an organism as a result of a cocaine stimulus.
Identifier: GO:0048148
Synonyms: behavioural response to cocaine
Parent terms: is a adult behavior; part of response to cocaine
Aspect: biological process
Evidence codes: IEA electronic annotation

Genes annotated directly (1):
- DRD3 (dopamine receptor D3): involved in, IEA
